Relations of Homo sapiens CRHBP in curated interaction databases, through Pathway Commons

CRHBP interacts with CCNB2 (IntAct/BioGRID) [PMID 26186194, 28514442, 33961781]; COA7 (IntAct/BioGRID) [PMID 26186194, 28514442, 33961781]; EIF1AX (IntAct/BioGRID) [PMID 26186194, 28514442]; ERGIC2 (BioGRID) [PMID 33961781]; ERRFI1 (BioGRID) [PMID 20351267]; IMPACT (IntAct/BioGRID) [PMID 28514442, 33961781]; PHLDB3 (IntAct/BioGRID) [PMID 26186194, 28514442, 33961781]; PLS1 (IntAct/BioGRID) [PMID 26186194, 28514442, 33961781]; SQSTM1 (IntAct/BioGRID) [PMID 26186194, 28514442, 33961781]; TAF1 (BIND) [PMID 12808131]; TNIP1 (IntAct/BioGRID) [PMID 26186194, 28514442, 33961781]; TUBB1 (IntAct/BioGRID) [PMID 26186194, 28514442, 33961781]; UBR1 (IntAct/BioGRID) [PMID 28514442, 33961781]; UBR2 (IntAct/BioGRID) [PMID 28514442]; UCN (BioGRID/HPRD) [PMID 8612563].